conjunctivitis
Mus musculus (genes given as human orthologs), Harmonizome dataset MPO Gene-Phenotype Associations

Conjunctivitis is a conjunctival disease described as a inflammation of the conjunctiva, the outermost layer of the eye and the inner surface of the eyelids, which is most commonly due to an allergic reaction or an infection (usually viral, but sometimes bacterial. Fungal infections are rare and occur mainly in people who use corticosteroid eye drops for a long time or have eye injuries involving vegetable matter. Newborns are particularly susceptible to eye infections, which they acquire from organisms in the mother's birth canal (neonatal conjunctivitis. (Human Disease Ontology, DOID_6195)

Link: http://www.informatics.jax.org/searches/Phat.cgi?id=MP:0001852
Set type: phenotype
Association: gene-phenotype associations from phenotyping studies of knockout mice
Measurement: association by various assays depending on phenotype

Genes (21):
CEBPE CTNNB1 DSG3 DST EDA FAS FES FIGN FOXP3 IL6ST ITGB2 PLG RAD23B SFTPC SNAI2 SYNE1 TGFA TGFB1 TOM1L2 TP73 ZFP36
